# natural killer cell activation

Organism: Homo sapiens
Source: Harmonizome dataset GO Biological Process Annotations 2015
Set type: biological process

The change in morphology and behavior of a natural killer cell in response to a cytokine, chemokine, cellular ligand, or soluble factor. (Gene Ontology, GO_0030101)

Genes (48):
ITGB2, SLAMF7, MERTK, ULBP3, VAMP2, IFNA16, IFNB1, KLRF2, ULBP1, IL12B, TCF3, VAMP7, IFNA14, IL15, STAT5B, IFNA10, IFNA6, SP3, IFNA8, PIK3CD, ELF4, IFNA21, IFNE, NCR1, IFNA17,
ULBP2, RAB27A, TYRO3, UNC13D, IFNA5, IL21R, ID2, AXL, IL2, IL18, ZNF683, STAT5A, STX11, IL18R1, IFNK, IFNW1, TUSC2, IFNA7, CD2, IFNA4, KIR3DS1, CASP8, IKZF1

Link: http://amigo.geneontology.org/amigo/term/GO:0030101
